# cellular response to molecule of bacterial origin

Organism: Canis lupus familiaris
Source: Gene Ontology annotations
Aspect: biological process
Evidence codes: IEA electronic annotation

Any process that results in a change in state or activity of a cell (in terms of movement, secretion, enzyme production, gene expression, etc.) as a result of a stimulus by molecules of bacterial origin such as peptides derived from bacterial flagellin.

Genes annotated directly (3):
- AHR (aryl hydrocarbon receptor): involved in, IEA
- WNT5A (Wnt family member 5A): involved in, IEA
- FZD5 (frizzled class receptor 5): involved in, IEA

Further genes annotated to more specific terms (86):
- SELENOS (selenoprotein S)
- CX3CR1 (C-X3-C motif chemokine receptor 1)
- TRAF6 (TNF receptor associated factor 6)
- ANKRD1 (ankyrin repeat domain 1)
- ABCA1 (ATP binding cassette subfamily A member 1)
- GSK3A (glycogen synthase kinase 3 alpha)
- PAF1 (PAF1 homolog, Paf1/RNA polymerase II complex component)
- CCR5 (C-C motif chemokine receptor 5)
- SBNO2 (strawberry notch homolog 2)
- CD14 (CD14 molecule)
- CD180 (CD180 molecule)
- NFKBIZ (NFKB inhibitor zeta)
- NFKBIB (NFKB inhibitor beta)
- GFI1 (growth factor independent 1 transcriptional repressor)
- CASP7 (caspase 7)
- AKAP8 (A-kinase anchoring protein 8)
- CACTIN (cactin, spliceosome C complex subunit)
- IL1B (interleukin 1 beta)
- IL18 (interleukin 18)
- PPM1E (protein phosphatase, Mg2+/Mn2+ dependent 1E)
- CD80 (CD80 molecule)
- CXCL10 (C-X-C motif chemokine ligand 10)
- MIR224 (microRNA mir-224)
- NFKBIL1 (NFKB inhibitor like 1)
- CXCL13 (C-X-C motif chemokine ligand 13)
- LY96 (lymphocyte antigen 96)
- ZFP36 (ZFP36 ring finger protein)
- BCL10 (BCL10 immune signaling adaptor)
- HMGB2 (high mobility group box 2)
- DEFB124 (defensin beta 124)
- TNFRSF1B (TNF receptor superfamily member 1B)
- CTR9 (CTR9 homolog, Paf1/RNA polymerase II complex component)
- DAB2IP (DAB2 interacting protein)
- NUGGC (nuclear GTPase, germinal center associated)
- CD6 (CD6 molecule)
- CD200 (CD200 molecule)
- TNIP1 (TNFAIP3 interacting protein 1)
- ACOD1 (aconitate decarboxylase 1)
- SERPINE1 (serpin family E member 1)
- RELA (RELA proto-oncogene, NF-kB subunit)
- IL38 (interleukin 38)
- IL1A (interleukin 1 alpha)
- NR1D1 (nuclear receptor subfamily 1 group D member 1)
- TLR4 (toll like receptor 4)
- MMP8 (matrix metallopeptidase 8)
- XBP1 (X-box binding protein 1)
- IL36B (interleukin 36 beta)
- TNIP2 (TNFAIP3 interacting protein 2)
- CCL28 (C-C motif chemokine ligand 28)
- MALT1 (MALT1 paracaspase)
- TNIP3 (TNFAIP3 interacting protein 3)
- SPI1 (Spi-1 proto-oncogene)
- CD86 (CD86 molecule)
- PDCD4 (programmed cell death 4)
- SHPK (sedoheptulokinase)
- PLSCR3 (phospholipid scramblase 3)
- MIR342 (microRNA mir-342)
- NR1H4 (nuclear receptor subfamily 1 group H member 4)
- MIR433 (microRNA mir-433)
- CXCL8 (C-X-C motif chemokine ligand 8)
- TLR2 (toll like receptor 2)
- IRAK1 (interleukin 1 receptor associated kinase 1)
- IL36RN (interleukin 36 receptor antagonist)
- PLSCR4 (phospholipid scramblase 4)
- NOD2 (nucleotide binding oligomerization domain containing 2)
- CTSG (cathepsin G)
- BPI (bactericidal permeability increasing protein)
- CD36 (CD36 molecule)
- RARA (retinoic acid receptor alpha)
- HAVCR2 (hepatitis A virus cellular receptor 2)
- LBP (lipopolysaccharide binding protein)
- TRIM41 (tripartite motif containing 41)
- PPBP (pro-platelet basic protein (chemokine (C-X-C motif) ligand 7))
- PLAA (phospholipase A2 activating protein)
- TLR1 (toll like receptor 1)
- NFKB1 (nuclear factor kappa B subunit 1)
- A0A8I3Q0X8
- GSK3B (glycogen synthase kinase 3 beta)
- PDCD1LG2 (programmed cell death 1 ligand 2)
- PLCG2 (phospholipase C gamma 2)
- IL36G (interleukin 36 gamma)
- PYCARD (PYD and CARD domain containing)
- JAK2 (Janus kinase 2)
- LOC106557449 (alveolar macrophage chemotactic factor-like)
- CD274 (CD274 molecule)
- IRAK2 (interleukin 1 receptor associated kinase 2)

Identifier: GO:0071219
Synonyms: cellular response to bacteria associated molecule; cellular response to bacterial associated molecule; cellular response to bacterium associated molecule
Parent terms: is a response to molecule of bacterial origin; is a cellular response to biotic stimulus
Child terms with annotated genes: cellular response to bacterial lipoprotein (3); cellular response to lipopolysaccharide (85); cellular response to lipoteichoic acid (1); cellular response to peptidoglycan (2)
